mmu-miR-677-3p
Mus musculus, DIANA-TarBase v9

Targets supported by HITS-CLIP (20):
- Fbxo40 (F-box protein 40)
- Nol11 (nucleolar protein 11)
- Ttc3 (tetratricopeptide repeat domain 3)
- Zfp142 (zinc finger protein 142)
- Ppp1r3a (protein phosphatase 1, regulatory subunit 3A)
- Rnf144b (ring finger protein 144B)
- Sv2a (synaptic vesicle glycoprotein 2a)
- Ecpas (Ecm29 proteasome adaptor and scaffold)
- Copb1 (coatomer protein complex, subunit beta 1)
- Rasip1 (Ras interacting protein 1)
- Pik3ip1 (phosphoinositide-3-kinase interacting protein 1)
- Tnpo3 (transportin 3)
- Golph3 (golgi phosphoprotein 3)
- Ankrd1 (ankyrin repeat domain 1)
- Inppl1 (inositol polyphosphate phosphatase-like 1)
- Grb14 (growth factor receptor bound protein 14)
- Raph1 (Ras association (RalGDS/AF-6) and pleckstrin homology domains 1)
- Cox15 (cytochrome c oxidase assembly protein 15)
- Ccny (cyclin Y)
- Vma12 (vacuolar ATPase assembly factor VMA12)
